MP_ABNORMAL_PARAHIPPOCAMPAL_GYRUS_MORPHOLOGY
Mus musculus, MSigDB 2026.2.Mm, Mammalian Phenotype Ontology

any structural anomaly of the ridge in the cerebral cortex that contains the olfactory cortex and that plays a role in the formation of topographical memory

Exact source: MP:0004168

Members (6):
- Clcn3 (chloride channel, voltage-sensitive 3)
- Cul3 (cullin 3)
- Disc1 (disrupted in schizophrenia 1)
- Gm2a (GM2 ganglioside activator protein)
- Nr2e1 (nuclear receptor subfamily 2, group E, member 1)
- Reln (reelin)
